Kidney
Mus musculus, miEAA, Published expressed tissue precursor

microRNAs (140):
mmu-let-7a-1 mmu-let-7c-1 mmu-let-7f-2 mmu-let-7g mmu-mir-101b mmu-mir-103-2 mmu-mir-106b mmu-mir-107 mmu-mir-10a mmu-mir-10b mmu-mir-1198 mmu-mir-125b-2 mmu-mir-128-1 mmu-mir-130a mmu-mir-130b mmu-mir-132 mmu-mir-139 mmu-mir-141 mmu-mir-143 mmu-mir-144 mmu-mir-145a mmu-mir-146a mmu-mir-148a mmu-mir-148b mmu-mir-149
mmu-mir-150 mmu-mir-151 mmu-mir-152 mmu-mir-15a mmu-mir-15b mmu-mir-16-1 mmu-mir-16-2 mmu-mir-181a-1 mmu-mir-181a-2 mmu-mir-181c mmu-mir-181d mmu-mir-182 mmu-mir-183 mmu-mir-185 mmu-mir-186 mmu-mir-187 mmu-mir-188 mmu-mir-190a mmu-mir-192 mmu-mir-193a mmu-mir-193b mmu-mir-194-1 mmu-mir-194-2 mmu-mir-1943 mmu-mir-1947
mmu-mir-195a mmu-mir-1968 mmu-mir-196a-1 mmu-mir-196a-2 mmu-mir-1981 mmu-mir-199b mmu-mir-200a mmu-mir-200b mmu-mir-200c mmu-mir-203 mmu-mir-204 mmu-mir-20b mmu-mir-210 mmu-mir-212 mmu-mir-221 mmu-mir-222 mmu-mir-224 mmu-mir-23a mmu-mir-23b mmu-mir-26b mmu-mir-27a mmu-mir-28a mmu-mir-29a mmu-mir-301a mmu-mir-30a
mmu-mir-30b mmu-mir-30c-1 mmu-mir-31 mmu-mir-3105 mmu-mir-32 mmu-mir-320 mmu-mir-322 mmu-mir-326 mmu-mir-328 mmu-mir-33 mmu-mir-335 mmu-mir-339 mmu-mir-340 mmu-mir-342 mmu-mir-345 mmu-mir-34a mmu-mir-34b mmu-mir-34c mmu-mir-350 mmu-mir-351 mmu-mir-361 mmu-mir-362 mmu-mir-363 mmu-mir-375 mmu-mir-378b
mmu-mir-378d mmu-mir-383 mmu-mir-411 mmu-mir-421 mmu-mir-423 mmu-mir-450b mmu-mir-455 mmu-mir-484 mmu-mir-489 mmu-mir-500 mmu-mir-501 mmu-mir-503 mmu-mir-5099 mmu-mir-532 mmu-mir-541 mmu-mir-542 mmu-mir-574 mmu-mir-582 mmu-mir-598 mmu-mir-615 mmu-mir-6236 mmu-mir-652 mmu-mir-653 mmu-mir-674 mmu-mir-676
mmu-mir-6944 mmu-mir-700 mmu-mir-708 mmu-mir-744 mmu-mir-7a-1 mmu-mir-802 mmu-mir-872 mmu-mir-874 mmu-mir-877 mmu-mir-92a-2 mmu-mir-92b mmu-mir-96 mmu-mir-98 mmu-mir-99a mmu-mir-99b
